Organism: Homo sapiens
Source: ChEA3, ARCHS4 co-expression library
Content: the 300 genes whose expression follows the factor's most closely across public RNA-seq samples

Co-expressed genes (300):
LGALS4 PHGR1 GPA33 MISP FAM3D EPS8L3 KRT20 CLCA1 CDH17 BTNL3 MYO1A HSD11B2 CDHR5 ZG16 MUC13 PRR15L CDC42EP5 TSPAN8 MOGAT2 AMN CLRN3 GUCY2C CHP2 GUCA2A CDHR2
MEP1A TMEM54 NHERF4 TMIGD1 IHH PPP1R14D ENTPD8 ST6GALNAC1 BAIAP2L2 FUT3 FABP1 CES2 NXPE4 BTNL8 SLC39A5 SPINK4 ISX TRIM15 SDCBP2 PLS1 IGHA2 SLC5A1 CDX2 GUCA2B DEFA6
CLDN7 SLC6A19 HEPH SI ADAMDEC1 VIL1 CLDN3 CAPN5 PRAP1 TFF3 ANPEP XPNPEP2 ACE2 DHRS11 REG4 FABP2 GNA11 B3GNT3 APOBEC1 TMEM253 ALDOB HHLA2 SLC26A3 HNF4G URAD
SLC10A2 ENPEP DPEP1 MUC17 EPCAM PLA2G2A DGAT1 NXPE1 LYPD8 ST14 CPO MEP1B HNF4A TJP3 MYO1D TMEM238L MYH14 USH1C CYP4F12 MALL PRR15 SLC9A3 ACE ANO9 PYY
MUC3A TM4SF20 CA7 AOC1 PTPRH MTMR11 FXYD3 GBA3 ITLN2 CLCA4 SLC7A9 PLCB3 NR1I2 FABP6 ATP8B1 NAALADL1 TUBAL3 SLC44A4 SACK1E TM6SF2 ADGRG7 TST MTTP ACSL5 GGT6
DEFA5 PIGR NOX1 SLC13A2 MS4A12 GCNT3 CEACAM5 MUC2 LRRC19 RBP2 FCGBP ARHGEF16 TMEM45B GMDS TRIM31 MYO15B NBL1 LRRC66 SLC15A1 CEACAM1 SELENOP SLC23A1 PRSS8 IGHA1 NLRP6
CREB3L3 MAOA ACADS CCL15-CCL14 PLEKHG6 ESRRA MGAM CBLC KLF5 CGN CLDN15 TPRN TDP2 MALRD1 ERN2 AQP8 MYO7B OLFM4 CEACAM7 MGAT4B ELMO3 CES3 CLDN23 DMBT1 ITM2C
GPT DQX1 UGT2B17 CALML4 ADH1C RAPGEFL1 KHK TMPRSS2 ADTRP POF1B SEMA4G REG3A MST1R HKDC1 AKR7A3 VILL ETHE1 ITLN1 AGR2 TRPM4 C3orf85 ATP2C2 CA4 SULT1A4 VIPR1
SULT1A2 ENTPD5 ERICH4 SLC17A4 IL22RA1 GPX2 VDR TMEM82 BICDL2 MVP PCK2 SLC5A9 VSIG2 PBLD SLC5A12 SMPD3 TBX10 EPS8L2 CCL25 OTOP2 STAP2 B3GALT5 IL17RE KCNJ13 RNF186
CANT1 GPR160 EPB41L4B SELENBP1 SLC51B APOA4 TSPAN1 ABO ELF3 PCK1 CYP4F2 CEACAM20 IGHV3-7 LGALS3 DUOX2 IGKC CAPN9 SMIM22 BCL2L15 PTK6 ZBTB7B CKMT1A JCHAIN SLC67A1 TMC4
MYO5B CYP2C18 NEURL1B CNNM4 SUCLG2 B4GALNT3 MICALL2 IGKV1-17 PLB1 MGAM2 MMP15 LRRC31 SOWAHA IGLC3 RETSAT LGALS9C ACSS2 GALNT12 ATP1A1 LLGL2 PKP3 ERBB3 ATP10B SLC26A2 IGKV4-1
TINAG CYP2J2 AHCYL2 IGKV3-20 ALPI AGPAT2 NOS2 SLC9A2 MLEC IGHV3-15 FOXA3 RBM47 FAM3B DSG2 HDHD3 SPINT1 NHSL3 REP15 CPT1A ANKS4B CMBL ABCG2 KCNQ1 HSD17B11 KCNK5

Transcription factor: CDX1 (caudal type homeobox 1)
